Organism: Macaca mulatta
Source: Gene Ontology annotations
Aspect: biological process
Evidence codes: IBA biological aspect of ancestor; IEA electronic annotation

Genes annotated directly (4):
- PLEKHA7 (pleckstrin homology domain containing A7): involved in, IBA
- POPDC1 (popeye domain cAMP effector 1): involved in, IBA; IEA
- POPDC2 (popeye domain cAMP effector 2): involved in, IBA
- POPDC3 (popeye domain cAMP effector 3): involved in, IBA

Genes annotated directly: involved in, IEA (9):
ITGB5, DSC3, DSG1, DSC2, VCL, SERPINB8, KIFC3, PKP3, CAMSAP3

Further genes annotated to more specific terms (3):
THBS4, CCN3, KIT

GO term: epithelial cell-cell adhesion
The attachment of an epithelial cell to another epithelial cell via adhesion molecules.
Identifier: GO:0090136
Parent terms: is a cell-cell adhesion
Child terms with annotated genes: endothelial cell-cell adhesion (2); melanocyte adhesion (1)
